GO term: humoral immune response
Species: Sus scrofa
Database: Gene Ontology annotations
Description: An immune response mediated through a body fluid.
Identifier: GO:0006959
Parent terms: is a immune response
Child terms with annotated genes: humoral immune response mediated by circulating immunoglobulin (14); complement activation (35); antimicrobial humoral response (101)
Aspect: biological process
Evidence codes: IBA biological aspect of ancestor; IEA electronic annotation; ISS sequence or structural similarity

Genes annotated directly (3):
- AIRE (autoimmune regulator): involved in, IEA; IBA
- LTA (lymphotoxin alpha): involved in, ISS
- MEF2C (myocyte enhancer factor 2C): involved in, ISS

Genes annotated directly: involved in, IBA (20):
- A0A4X1W6J7
- A0A5G2QHB7
- A0A8W4F7R3
- IFN-ALPHA-1 (interferon-alpha-1)
- IFN-ALPHA-10 (interferon-alpha-10)
- IFN-ALPHA-15 (interferon-alpha-15)
- IFN-ALPHA-8 (interferon-alpha-8)
- IFN-DELTA-2 (interferon-delta-2)
- IFN-DELTA-6 (interferon-delta-6)
- IFN-OMEGA-2 (interferon-omega-2)
- IFN-OMEGA-5 (interferon omega 7)
- IFN-OMEGA-7 (interferon omega 7)
- IFNB1 (interferon beta 1)
- IFNE (interferon epsilon)
- IFNG (interferon gamma)
- JCHAIN (joining chain of multimeric IgA and IgM)
- LOC100155760 (interferon omega 1)
- LOC100156936 (interferon alpha-11)
- LOC100737904 (interferon alpha-1-like)
- P49879

Genes annotated directly: involved in, IEA (5):
ALOX5, TFEB, TFE3, GPR183, FOXJ1

Further genes annotated to more specific terms (129):
- C8B (complement C8 beta chain)
- PI3 (peptidase inhibitor 3)
- A0A5G2RMR0
- C1S (complement C1s)
- P15175
- LOC100520680 (platelet factor 4)
- AMCF-II (alveolar macrophage-derived chemotactic factor-II)
- GAPDH (glyceraldehyde-3-phosphate dehydrogenase)
- CCL2 (chemokine (C-C motif) ligand 2)
- H2BC26 (H2B clustered histone 26)
- CXCL8 (C-X-C motif chemokine ligand 8)
- EPX (eosinophil peroxidase)
- FCN2 (ficolin 2)
- LOC100155267 (histone H2B type 2-F-like)
- DEFB127 (defensin beta 127)
- KLK5 (kallikrein related peptidase 5)
- HRG (histidine rich glycoprotein)
- H2BC11 (H2B clustered histone 11)
- LOC100516302 (cystatin-9)
- ZP3 (zona pellucida glycoprotein 3)
- A0A287B046
- CCL5 (C-C motif chemokine ligand 5)
- CCL4 (C-C motif chemokine ligand 4)
- SPAI-2 (sodium/potassium ATPase inhibitor SPAI-2)
- LPO (lactoperoxidase)
- C1QC (complement C1q C chain)
- RNASE4 (ribonuclease A family member 4)
- AZU1 (azurocidin 1)
- C4A (complement C4A (Rodgers blood group))
- IGHM
- A0A5G2QXT5
- PR39 (peptide antibiotic PR39)
- WFDC2 (WAP four-disulfide core domain 2)
- PMAP-36 (antibacterial peptide)
- WFDC10AL
- A0A5G2R2P2
- F2 (coagulation factor II, thrombin)
- CCL8 (chemokine (C-C motif) ligand 8)
- A0A8W4FA99
- XCL1 (chemokine (C motif) ligand 1)
- PMAP-23 (antibacterial protein)
- H2BC21 (H2B clustered histone 21)
- A0A287B8V2
- WAP (whey acidic protein)
- KRT1 (keratin 1)
- MBL1 (mannose binding lectin 1)
- C1QA (complement C1q A chain)
- CFD (complement factor D)
- LOC102159373 (protegrin-1)
- CCL19 (C-C motif chemokine ligand 19)
- WFDC10B (WAP four-disulfide core domain 10B)
- DAO (D-amino acid oxidase)
- S100A12 (S100 calcium binding protein A12)
- NPG2
- PXDN (peroxidasin)
- H2BC5 (H2B clustered histone 5)
- LOC100520832 (lithostathine-like)
- KLK7 (kallikrein related peptidase 7)
- P51524
- FCN1 (ficolin (collagen/fibrinogen domain containing) 1)
- LOC100624628 (lithostathine-like)
- A0A5G2RG11
- A0A8W4FJA1
- TF (transferrin)
- A0A8W4F8U6
- CCL27 (C-C motif chemokine ligand 27)
- LTF (lactotransferrin)
- CCL22 (C-C motif chemokine ligand 22)
- NPG4 (protegrin 4)
- BPIFA1 (BPI fold containing family A member 1)
- C8G (complement C8 gamma chain)
- RNASE6 (ribonuclease A family member 6)
- MASP2 (MBL associated serine protease 2)
- A0A286ZJL9
- F2RL1 (F2R like trypsin receptor 1)
- CCL25 (C-C motif chemokine ligand 25)
- C3 (complement C3)
- A0A287AKL9
- C1R (complement C1r)
- SLPI (secretory leukocyte peptidase inhibitor)
- INHCA (inhibitor of carbonic anhydrase)
- PLA2G6 (phospholipase A2 group VI)
- ELANE (elastase, neutrophil expressed)
- C5 (complement C5)
- A0A287AWM1
- NPG3
- WAP-3 (elafin family member)
- RARRES2 (retinoic acid receptor responder 2)
- COLEC11 (collectin subfamily member 11)
- MBL2 (mannose binding lectin 2)
- CFI (complement factor I)
- C6 (complement C6)
- LOC110258651
- PPBP (pro-platelet basic protein)
- PGLYRP1 (peptidoglycan recognition protein 1)
- H2BC8 (H2B clustered histone 8)
- ANG (angiogenin)
- A0A287B396
- CFB (complement factor B)
- CXCL14 (C-X-C motif chemokine ligand 14)
- H2BC18 (H2B clustered histone 18)
- CXCL13 (C-X-C motif chemokine ligand 13)
- LOC110255221
- PLA2G1B (phospholipase A2 group IB)
- C9 (complement C9)
- C7 (complement C7)
- CCL26 (C-C motif chemokine ligand 26)
- CCL14 (C-C motif chemokine ligand 14)
- S100A9 (S100 calcium binding protein A9)
- NPG5
- C2 (complement C2)
- COLEC10 (collectin subfamily member 10)
- NPG1 (protegrin 1)
- A0A8W4FC15
- CCL16 (C-C motif chemokine ligand 16)
- CFH (complement factor H)
- LOC100512873 (antileukoproteinase)
- A0A286ZXF4
- CCL3L1 (chemokine (C-C motif) ligand 3-like 1)
- A0A286ZJZ7
- PMAP37 (antibacterial peptide PMAP-37)
- H1-3 (H1.3 linker histone, cluster member)
- C8A (complement C8 alpha chain)
- CD81 (CD81 molecule)
- FAM3A (FAM3 metabolism regulating signaling molecule A)
- MASP1 (MBL associated serine protease 1)
- CFP (complement factor properdin)
- WFDC5 (WAP four-disulfide core domain 5)
- GNLY (granulysin)
